Phenotype: Sertoli cell hypoplasia
Species: Homo sapiens
Database: Human Phenotype Ontology gene annotations
Description: Abnormal decrease in the number of Sertoli cells in the testis.
Identifier: HP:6001316
Parent terms: is a Abnormal testis morphology

Genes with this phenotype in their diseases (1):
- TSPYL1 (TSPY like 1): sudden infant death-dysgenesis of the testes syndrome (OMIM:608800)
